Organism: Homo sapiens
Source: Enrichr library Jensen COMPARTMENTS
Set type: proteins located in a subcellular compartment
Resource: http://compartments.jensenlab.org/

Genes (37):
- IL10 (interleukin 10)
- APEH (acylaminoacyl-peptide hydrolase)
- RPA2 (replication protein A2)
- CLPX (caseinolytic mitochondrial matrix peptidase chaperone subunit X)
- STAG2 (STAG2 cohesin complex component)
- MYRF (myelin regulatory factor)
- CAVIN2 (caveolae associated protein 2)
- RPA1 (replication protein A1)
- CLEC3B (C-type lectin domain family 3 member B)
- GGT1 (gamma-glutamyltransferase 1)
- PDCL (phosducin like)
- ALB (albumin)
- PDC (phosducin)
- DDX41 (DEAD-box helicase 41)
- NPAT (nuclear protein, coactivator of histone transcription)
- WDTC1 (WD and tetratricopeptide repeats 1)
- CDKN2A (cyclin dependent kinase inhibitor 2A)
- HNRNPA1 (heterogeneous nuclear ribonucleoprotein A1)
- LIG1 (DNA ligase 1)
- TLR7 (toll like receptor 7)
- TWIST1 (twist family bHLH transcription factor 1)
- TOP1 (DNA topoisomerase I)
- DMWD (DM1 locus, WD repeat containing)
- POLI (DNA polymerase iota)
- RAD51 (RAD51 recombinase)
- OPRM1 (opioid receptor mu 1)
- RNH1 (ribonuclease/angiogenin inhibitor 1)
- RRH (retinal pigment epithelium-derived rhodopsin homolog)
- GRPEL1 (GrpE like 1, mitochondrial)
- S100A8 (S100 calcium binding protein A8)
- RNASEH2A (ribonuclease H2 subunit A)
- MPG (N-methylpurine DNA glycosylase)
- ARPP21 (cAMP regulated phosphoprotein 21)
- SLC6A4 (solute carrier family 6 member 4)
- OCA2 (OCA2 melanosomal transmembrane protein)
- CHIA (chitinase acidic)
- CLPP (caseinolytic mitochondrial matrix peptidase proteolytic subunit)

Set: Primosome complex
